GTPase activator activity
Macaca mulatta, Gene Ontology annotations

Binds to and increases the activity of a GTPase, an enzyme that catalyzes the hydrolysis of GTP.

Identifier: GO:0005096
Synonyms: GAP activity
Parent terms: is a enzyme activator activity; is a GTPase regulator activity
Aspect: molecular function
Evidence codes: IBA biological aspect of ancestor; IEA electronic annotation; ISS sequence or structural similarity

Genes annotated directly (3):
- FLCN (folliculin): enables, IEA | contributes to, IBA
- THY1 (Thy-1 cell surface antigen): enables, IBA; ISS
- NPRL2 (NPR2 like, GATOR1 complex subunit): enables, IEA | contributes to, IBA

Genes annotated directly: enables, IEA (68):
- AGAP3 (ArfGAP with GTPase domain, ankyrin repeat and PH domain 3)
- AGFG1 (ArfGAP with FG repeats 1)
- AGFG2 (ArfGAP with FG repeats 2)
- ALS2 (alsin Rho guanine nucleotide exchange factor ALS2)
- ALS2CL (ALS2 C-terminal like)
- ANKRD27 (ankyrin repeat domain 27)
- ARAP3 (ArfGAP with RhoGAP domain, ankyrin repeat and PH domain 3)
- ARHGEF1 (Rho guanine nucleotide exchange factor 1)
- ARHGEF10L (Rho guanine nucleotide exchange factor 10 like)
- ARHGEF12 (Rho guanine nucleotide exchange factor 12)
- ARHGEF16 (Rho guanine nucleotide exchange factor 16)
- ARRB1 (arrestin beta 1)
- C9orf72 (C9orf72-SMCR8 complex subunit)
- DEPDC1 (DEP domain containing 1)
- DEPDC1B (DEP domain containing 1B)
- DEPDC5 (DEP domain containing 5, GATOR1 subcomplex subunit)
- DOCK2 (dedicator of cytokinesis 2)
- DOCK3 (dedicator of cytokinesis 3)
- DOCK4 (dedicator of cytokinesis 4)
- DOCK5 (dedicator of cytokinesis 5)
- DOCK7 (dedicator of cytokinesis 7)
- ECT2 (epithelial cell transforming 2)
- EVI5L (ecotropic viral integration site 5 like)
- F6PM91
- FAM13A (family with sequence similarity 13 member A)
- FAM13B (family with sequence similarity 13 member B)
- GAPVD1 (GTPase activating protein and VPS9 domains 1)
- GNAQ (G protein subunit alpha q)
- GNB5 (G protein subunit beta 5)
- HTR2B (5-hydroxytryptamine receptor 2B)
- INPP5B (inositol polyphosphate-5-phosphatase B)
- JUN (Jun proto-oncogene, AP-1 transcription factor subunit)
- LARS1 (leucyl-tRNA synthetase 1)
- LOC695887
- LOC719690
- LRRK2 (leucine rich repeat kinase 2)
- MTSS2 (MTSS I-BAR domain containing 2)
- MYO9A (myosin IXA)
- MYO9B (myosin IXB)
- NCKAP1L (NCK associated protein 1 like)
- NRP1 (neuropilin 1)
- OCRL (OCRL inositol polyphosphate-5-phosphatase)
- PDGFRB (platelet derived growth factor receptor beta)
- PIK3R1 (phosphoinositide-3-kinase regulatory subunit 1)
- PIK3R2 (phosphoinositide-3-kinase regulatory subunit 2)
- PLCB1 (phospholipase C beta 1)
- PLEKHG6 (pleckstrin homology and RhoGEF domain containing G6)
- RABEP1 (rabaptin, RAB GTPase binding effector protein 1)
- RABEP2 (rabaptin, RAB GTPase binding effector protein 2)
- RABGEF1 (RAB guanine nucleotide exchange factor 1)
- RAPGEF2 (Rap guanine nucleotide exchange factor 2)
- RASGRP3 (RAS guanyl releasing protein 3)
- RGS10 (regulator of G protein signaling 10)
- RGS3 (regulator of G protein signaling 3)
- RIN1 (Ras and Rab interactor 1)
- RIN2 (Ras and Rab interactor 2)
- RIN3 (Ras and Rab interactor 3)
- RINL (Ras and Rab interactor like)
- SDHAF4 (succinate dehydrogenase complex assembly factor 4)
- SMCR8 (SMCR8-C9orf72 complex subunit)
- TBC1D10B (TBC1 domain family member 10B)
- TBC1D21 (TBC1 domain family member 21)
- TBC1D30 (TBC1 domain family member 30)
- TBCC (tubulin folding cofactor C)
- TIAM2 (TIAM Rac1 associated GEF 2)
- VPS9D1 (VPS9 domain containing 1)
- WDR41 (WD repeat domain 41)
- YWHAH (tyrosine 3-monooxygenase/tryptophan 5-monooxygenase activation protein eta)

Genes annotated directly: enables, IEA; IBA (76):
- ABR (ABR activator of RhoGEF and GTPase)
- ACAP2 (ArfGAP with coiled-coil, ankyrin repeat and PH domains 2)
- ACAP3 (ArfGAP with coiled-coil, ankyrin repeat and PH domains 3)
- ADAP1 (ArfGAP with dual PH domains 1)
- ADAP2 (ArfGAP with dual PH domains 2)
- AGAP1 (ArfGAP with GTPase domain, ankyrin repeat and PH domain 1)
- AGAP2 (ArfGAP with GTPase domain, ankyrin repeat and PH domain 2)
- ARAP2 (ArfGAP with RhoGAP domain, ankyrin repeat and PH domain 2)
- ARHGAP1 (Rho GTPase activating protein 1)
- ARHGAP10 (Rho GTPase activating protein 10)
- ARHGAP15 (Rho GTPase activating protein 15)
- ARHGAP19 (Rho GTPase activating protein 19)
- ARHGAP21 (Rho GTPase activating protein 21)
- ARHGAP25 (Rho GTPase activating protein 25)
- ARHGAP26 (Rho GTPase activating protein 26)
- ARHGAP27 (Rho GTPase activating protein 27)
- ARHGAP29 (Rho GTPase activating protein 29)
- ARHGAP30 (Rho GTPase activating protein 30)
- ARHGAP31 (Rho GTPase activating protein 31)
- ARHGAP33 (Rho GTPase activating protein 33)
- ARHGAP36 (Rho GTPase activating protein 36)
- ARHGAP44 (Rho GTPase activating protein 44)
- ARHGAP45 (Rho GTPase activating protein 45)
- ARHGAP6 (Rho GTPase activating protein 6)
- ASAP1 (ArfGAP with SH3 domain, ankyrin repeat and PH domain 1)
- BCR (BCR activator of RhoGEF and GTPase)
- CHN1 (chimerin 1)
- CHN2 (chimerin 2)
- DLC1 (DLC1 Rho GTPase activating protein)
- ELMOD1 (ELMO domain containing 1)
- ELMOD2 (ELMO domain containing 2)
- EVI5 (ecotropic viral integration site 5)
- GARNL3 (GTPase activating Rap/RanGAP domain like 3)
- GIT1 (GIT ArfGAP 1)
- GIT2 (GIT ArfGAP 2)
- GMIP (GEM interacting protein)
- IQGAP1 (IQ motif containing GTPase activating protein 1)
- IQGAP2 (IQ motif containing GTPase activating protein 2)
- NF1 (neurofibromin 1)
- OPHN1 (oligophrenin 1)
- RAB3GAP1 (RAB3 GTPase activating protein catalytic subunit 1)
- RABGAP1 (RAB GTPase activating protein 1)
- RABGAP1L (RAB GTPase activating protein 1 like)
- RACGAP1 (Rac GTPase activating protein 1)
- RALGAPA1 (Ral GTPase activating protein catalytic subunit alpha 1)
- RALGAPA2 (Ral GTPase activating protein catalytic subunit alpha 2)
- RANGAP1 (Ran GTPase activating protein 1)
- RAP1GAP (RAP1 GTPase activating protein)
- RAP1GAP2 (RAP1 GTPase activating protein 2)
- RASA1 (RAS p21 protein activator 1)
- RASA2 (RAS p21 protein activator 2)
- RASA3 (RAS p21 protein activator 3)
- RASA4B (RAS p21 protein activator 4B)
- RASAL1 (RAS protein activator like 1)
- RGS16 (regulator of G protein signaling 16)
- RGS6 (regulator of G protein signaling 6)
- RGS7 (regulator of G protein signaling 7)
- RGS8 (regulator of G protein signaling 8)
- RGS9 (regulator of G protein signaling 9)
- SGSM1 (small G protein signaling modulator 1)
- SGSM3 (small G protein signaling modulator 3)
- SH3BP1 (SH3 domain binding protein 1)
- SIPA1 (signal-induced proliferation-associated 1)
- SIPA1L1 (signal induced proliferation associated 1 like 1)
- SIPA1L2 (signal induced proliferation associated 1 like 2)
- SIPA1L3 (signal induced proliferation associated 1 like 3)
- SMAP1 (small ArfGAP 1)
- SRGAP1 (SLIT-ROBO Rho GTPase activating protein 1)
- SRGAP2 (SLIT-ROBO Rho GTPase activating protein 2)
- SRGAP3 (SLIT-ROBO Rho GTPase activating protein 3)
- TAGAP (T cell activation RhoGTPase activating protein)
- TBC1D10A (TBC1 domain family member 10A)
- TBC1D13 (TBC1 domain family member 13)
- TBC1D25 (TBC1 domain family member 25)
- TSC2 (TSC complex subunit 2)
- USP6NL (USP6 N-terminal like)

Genes annotated directly: enables, IBA (49):
- A0A1D5R8F2
- A0A5F7Z9F9
- A0A5F7ZB12
- A0A5F7ZN08
- A0A5F7ZW48
- APPL1 (adaptor protein, phosphotyrosine interacting with PH domain and leucine zipper 1)
- DEPTOR (DEP domain containing MTOR interacting protein)
- F6Y7T7
- GRTP1 (growth hormone regulated TBC protein 1)
- H9H5H4
- LLGL1 (LLGL scribble cell polarity complex component 1)
- LLGL2 (LLGL scribble cell polarity complex component 2)
- LOC100426631 (TBC1 domain family member 3D-like)
- LOC106996294
- LOC106996433
- LOC114676006
- LOC114676073 (TBC1 domain family member 3B-like)
- LOC698796 (arf-GAP with GTPase, ANK repeat and PH domain-containing protein 5-like)
- PREX1 (phosphatidylinositol-3,4,5-trisphosphate dependent Rac exchange factor 1)
- RASAL2 (RAS protein activator like 2)
- RASAL3 (RAS protein activator like 3)
- RGS11 (regulator of G protein signaling 11)
- RGS13 (regulator of G protein signaling 13)
- RGS17 (regulator of G protein signaling 17)
- RGS19 (regulator of G protein signaling 19)
- RGS20 (regulator of G protein signaling 20)
- RGS21 (regulator of G protein signaling 21)
- RGS4 (regulator of G protein signaling 4)
- RGS5 (regulator of G protein signaling 5)
- SEC23A (SEC23 homolog A, COPII coat complex component)
- SEC23B (SEC23 homolog B, COPII coat complex component)
- STXBP5 (syntaxin binding protein 5)
- STXBP5L (syntaxin binding protein 5L)
- TBC1D1 (TBC1 domain family member 1)
- TBC1D10C (TBC1 domain family member 10C)
- TBC1D12 (TBC1 domain family member 12)
- TBC1D14 (TBC1 domain family member 14)
- TBC1D17 (TBC1 domain family member 17)
- TBC1D22A (TBC1 domain family member 22A)
- TBC1D22B (TBC1 domain family member 22B)
- TBC1D26 (TBC1 domain family member 26)
- TBC1D2B (TBC1 domain family member 2B)
- TBC1D4 (TBC1 domain family member 4)
- TBC1D5 (TBC1 domain family member 5)
- TBC1D8 (TBC1 domain family member 8)
- TBC1D8B (TBC1 domain family member 8B)
- TBC1D9 (TBC1 domain family member 9)
- TBC1D9B (TBC1 domain family member 9B)
- TBCK (TBC1 domain containing kinase)

Genes annotated directly: enables, IBA; IEA (50):
- ACAP1 (ArfGAP with coiled-coil, ankyrin repeat and PH domains 1)
- ARAP1 (ArfGAP with RhoGAP domain, ankyrin repeat and PH domain 1)
- ARFGAP1 (ADP ribosylation factor GTPase activating protein 1)
- ARFGAP2 (ADP ribosylation factor GTPase activating protein 2)
- ARFGAP3 (ADP ribosylation factor GTPase activating protein 3)
- ARHGAP11A (Rho GTPase activating protein 11A)
- ARHGAP12 (Rho GTPase activating protein 12)
- ARHGAP17 (Rho GTPase activating protein 17)
- ARHGAP18 (Rho GTPase activating protein 18)
- ARHGAP20 (Rho GTPase activating protein 20)
- ARHGAP22 (Rho GTPase activating protein 22)
- ARHGAP23 (Rho GTPase activating protein 23)
- ARHGAP24 (Rho GTPase activating protein 24)
- ARHGAP28 (Rho GTPase activating protein 28)
- ARHGAP32 (Rho GTPase activating protein 32)
- ARHGAP35 (Rho GTPase activating protein 35)
- ARHGAP39 (Rho GTPase activating protein 39)
- ARHGAP4 (Rho GTPase activating protein 4)
- ARHGAP40 (Rho GTPase activating protein 40)
- ARHGAP42 (Rho GTPase activating protein 42)
- ARHGAP5 (Rho GTPase activating protein 5)
- ARHGAP8 (Rho GTPase activating protein 8)
- ARHGAP9 (Rho GTPase activating protein 9)
- ASAP2 (ArfGAP with SH3 domain, ankyrin repeat and PH domain 2)
- ASAP3 (ArfGAP with SH3 domain, ankyrin repeat and PH domain 3)
- DAB2IP (DAB2 interacting protein)
- EXPH5 (exophilin 5)
- IQGAP3 (IQ motif containing GTPase activating protein 3)
- PREX2 (phosphatidylinositol-3,4,5-trisphosphate dependent Rac exchange factor 2)
- RALBP1 (ralA binding protein 1)
- RALGAPB (Ral GTPase activating protein non-catalytic subunit beta)
- RGS1 (regulator of G protein signaling 1)
- RGS12 (regulator of G protein signaling 12)
- RGS14 (regulator of G protein signaling 14)
- RGS18 (regulator of G protein signaling 18)
- RGS2 (regulator of G protein signaling 2)
- RP2 (RP2 activator of ARL3 GTPase)
- SGSM2 (small G protein signaling modulator 2)
- SMAP2 (small ArfGAP2)
- STARD13 (StAR related lipid transfer domain containing 13)
- STARD8 (StAR related lipid transfer domain containing 8)
- SYDE1 (synapse defective Rho GTPase homolog 1)
- SYDE2 (synapse defective Rho GTPase homolog 2)
- SYNGAP1 (synaptic Ras GTPase activating protein 1)
- TBC1D15 (TBC1 domain family member 15)
- TBC1D16 (TBC1 domain family member 16)
- TBC1D2 (TBC1 domain family member 2)
- TBC1D20 (TBC1 domain family member 20)
- TBC1D7 (TBC1 domain family member 7)
- TBCD (tubulin folding cofactor D)
